Curated Gene Ontology annotations of one organism
Evidence codes: EXP inferred from experiment

glucosylglycerate phosphorylase activity (molecular function, GO:0110068)
- Mesil_0665 (Glucosylglycerate phosphorylase): enables, EXP PMID:28754708

Organism: Allomeiothermus silvanus DSM 9946
